GO0070324 thyroid hormone binding
Homo sapiens, miEAA, miRWalk GO mature

microRNAs (8):
hsa-miR-124-3p hsa-miR-18a-5p hsa-miR-7-5p hsa-miR-15b-5p hsa-miR-375-3p hsa-miR-9-5p hsa-miR-330-3p hsa-miR-877-5p
